Organism: Candida albicans SC5314
Source: Gene Ontology annotations
Aspect: biological process
Evidence codes: IBA biological aspect of ancestor; IEA electronic annotation

Genes annotated directly (4):
- HXK2 (hexokinase 2): involved in, IBA
- PMM1 (phosphomannomutase): involved in, IBA
- HXK1 (hexokinase 1): involved in, IBA
- AMS1 (alpha-mannosidase): acts upstream of or within, IEA

Further genes annotated to more specific terms (2):
- PMR1 (Ca(2+)/Mn(2+)-transporting P-type ATPase)
- VAN1 (Van1p)

GO term: mannose metabolic process
The chemical reactions and pathways involving mannose, the aldohexose manno-hexose, the C-2 epimer of glucose. The D-(+)-form is widely distributed in mannans and hemicelluloses and is of major importance in the core oligosaccharide of N-linked oligosaccharides of glycoproteins.
Identifier: GO:0006013
Synonyms: mannose metabolism
Parent terms: is a hexose metabolic process
Child terms with annotated genes: mannose biosynthetic process (2)
